Organism: Homo sapiens
Source: Harmonizome dataset KEGG Pathways
Set type: pathway
Association: protein-pathway associations from curated pathways
Measurement: association by literature curation

Genes (75):
- ABL1 (ABL proto-oncogene 1, non-receptor tyrosine kinase)
- ACVR1B (activin A receptor type 1B)
- ACVR1C (activin A receptor type 1C)
- AKT1 (AKT serine/threonine kinase 1)
- AKT2 (AKT serine/threonine kinase 2)
- AKT3 (AKT serine/threonine kinase 3)
- ARAF (A-Raf proto-oncogene, serine/threonine kinase)
- BAD (BCL2 associated agonist of cell death)
- BCL2L1 (BCL2 like 1)
- BCR (BCR activator of RhoGEF and GTPase)
- BRAF (B-Raf proto-oncogene, serine/threonine kinase)
- CBL (Cbl proto-oncogene)
- CBLB (Cbl proto-oncogene B)
- CBLC (Cbl proto-oncogene C)
- CCND1 (cyclin D1)
- CDK4 (cyclin dependent kinase 4)
- CDK6 (cyclin dependent kinase 6)
- CDKN1A (cyclin dependent kinase inhibitor 1A)
- CDKN1B (cyclin dependent kinase inhibitor 1B)
- CDKN2A (cyclin dependent kinase inhibitor 2A)
- CHUK (component of inhibitor of nuclear factor kappa B kinase complex)
- CRK (CRK proto-oncogene, adaptor protein)
- CRKL (CRK like proto-oncogene, adaptor protein)
- CTBP1 (C-terminal binding protein 1)
- CTBP2 (C-terminal binding protein 2)
- E2F1 (E2F transcription factor 1)
- E2F2 (E2F transcription factor 2)
- E2F3 (E2F transcription factor 3)
- GAB2 (GRB2 associated binding protein 2)
- GRB2 (growth factor receptor bound protein 2)
- HDAC1 (histone deacetylase 1)
- HDAC2 (histone deacetylase 2)
- HRAS (HRas proto-oncogene, GTPase)
- IKBKB (inhibitor of nuclear factor kappa B kinase subunit beta)
- IKBKG (inhibitor of nuclear factor kappa B kinase regulatory subunit gamma)
- KRAS (KRas proto-oncogene, GTPase)
- MAP2K1 (mitogen-activated protein kinase kinase 1)
- MAP2K2 (mitogen-activated protein kinase kinase 2)
- MAPK1 (mitogen-activated protein kinase 1)
- MAPK3 (mitogen-activated protein kinase 3)
- MDM2 (MDM2 proto-oncogene)
- MYC (MYC proto-oncogene, bHLH transcription factor)
- NFKB1 (nuclear factor kappa B subunit 1)
- NFKB2 (nuclear factor kappa B subunit 2)
- NFKBIA (NFKB inhibitor alpha)
- NRAS (NRAS proto-oncogene, GTPase)
- PIK3CA (phosphatidylinositol-4,5-bisphosphate 3-kinase catalytic subunit alpha)
- PIK3CB (phosphatidylinositol-4,5-bisphosphate 3-kinase catalytic subunit beta)
- PIK3CD (phosphatidylinositol-4,5-bisphosphate 3-kinase catalytic subunit delta)
- PIK3CG (phosphatidylinositol-4,5-bisphosphate 3-kinase catalytic subunit gamma)
- PIK3R1 (phosphoinositide-3-kinase regulatory subunit 1)
- PIK3R2 (phosphoinositide-3-kinase regulatory subunit 2)
- PIK3R3 (phosphoinositide-3-kinase regulatory subunit 3)
- PIK3R5 (phosphoinositide-3-kinase regulatory subunit 5)
- PTPN11 (protein tyrosine phosphatase non-receptor type 11)
- RAF1 (Raf-1 proto-oncogene, serine/threonine kinase)
- RB1 (RB transcriptional corepressor 1)
- RELA (RELA proto-oncogene, NF-kB subunit)
- RUNX1 (RUNX family transcription factor 1)
- SHC1 (SHC adaptor protein 1)
- SHC2 (SHC adaptor protein 2)
- SHC3 (SHC adaptor protein 3)
- SHC4 (SHC adaptor protein 4)
- SMAD3 (SMAD family member 3)
- SMAD4 (SMAD family member 4)
- SOS1 (SOS Ras/Rac guanine nucleotide exchange factor 1)
- SOS2 (SOS Ras/Rho guanine nucleotide exchange factor 2)
- STAT5A (signal transducer and activator of transcription 5A)
- STAT5B (signal transducer and activator of transcription 5B)
- TGFB1 (transforming growth factor beta 1)
- TGFB2 (transforming growth factor beta 2)
- TGFB3 (transforming growth factor beta 3)
- TGFBR1 (transforming growth factor beta receptor 1)
- TGFBR2 (transforming growth factor beta receptor 2)
- TP53 (tumor protein p53)

Gene set: chronic myeloid leukemia
Clonal hematopoetic disorder caused by an acquired genetic defect in PLURIPOTENT STEM CELLS. It starts in MYELOID CELLS of the bone marrow, invades the blood and then other organs. The condition progresses from a stable, more indolent, chronic phase (LEUKEMIA, MYELOID, CHRONIC PHASE) lasting up to 7 years, to an advanced phase composed of an accelerated phase (LEUKEMIA, MYELOID, ACCELERATED PHASE) and BLAST CRISIS. (Experimental Factor Ontology, EFO_0000339)
Link: http://www.genome.jp/kegg/pathway/hsa/hsa05220.html
